atrial standstill 2
Homo sapiens, GenCC gene-disease validity submissions

Identifier: MONDO:0014329

Genes (1):
- NPPA (natriuretic peptide A): limited (autosomal recessive, Labcorp Genetics (formerly Invitae)) PMID:23275345
